UBTF (part 2 of 4)
Homo sapiens, Harmonizome dataset ENCODE Transcription Factor Targets

upstream binding transcription factor, RNA polymerase I. This gene encodes a member of the HMG-box DNA-binding protein family. The encoded protein plays a critical role in ribosomal RNA transcription as a key component of the pre-initiation complex, mediating the recruitment of RNA polymerase I to rDNA promoter regions. The encoded protein may also play important roles in chromatin remodeling and pre-rRNA processing, and its activity is regulated by both phosphorylation and acetylation. Alternatively spliced transcript variants encoding multiple isoforms have been observed for this gene. Pseudogenes of this gene are located on the short arm of chromosomes 3, 11 and X and the long arm of chromosome 11. [provided by RefSeq, Aug 2011] (NCBI Entrez Gene Database, 7343)

Link: http://www.ncbi.nlm.nih.gov/gene/7343
Set type: transcription factor
Association: target gene-transcription factor associations by binding of transcription factor near transcription start site of gene
Measurement: transcription factor DNA-binding by ChIP-seq

Genes, continued:
C11ORF48, LEMD3, F5, DDB1, NHEJ1, ENKD1, PAPOLA, ASB7, LAMC1, MRNIP, MST1R, SPIN2B, PARN, MBNL3, SGCB, USF3, ATAD5, CSDE1, DNAJA4, SPTBN1, IKZF3, FNDC4, SERP1, HPGD, BCKDHB,
GP1BB, KCTD10, ATF5, HMGN4, ID2, MIR193A, GMPS, SELENOO, CFAP107, CAB39, ASF1B, EIF4G2, FBXW4, BRAP, PGR, RNF114, EXOC3L4, GPR132, CHMP2B, RASIP1, MAVS, ARID1A, RGS9BP, FBXO44, RAI2,
MBTPS1, NUDT13, PPP1R12B, PIGG, CCDC92, HGS, BBS4, EED, PNMA8A, PLEKHA5, MESP1, AK2, SELENOI, ASB1, MEF2B, PRADC1, FAM78A, EXO5, RBAK, FKBP1A, APOA5, FBXL13, MSANTD4, JUND, ARC,
MEGF11, CYBRD1, HBP1, DVL2, CYP39A1, PCBP4, BACH2, MIR4658, KTI12, CHST6, NUDT16L1, BATF, SOCS7, MIR662, MTURN, SLC30A7, CCDC15, HDAC3, IL4I1, SEC14L5, BIVM, SEPTIN10, MIR4522, REEP1, MINK1,
PXMP2, AMER1, MON1A, BMAL2, WASHC3, RND3, DMRTC2, CPA1, SPR, RNF25, CXCL8, HAS2, CREBL2, MYOF, NOSIP, NUDT22, EXO1, IL20, BTBD19, CLMN, SDK1, POC5, KREMEN2, DDI2, AIMP1,
KCNJ4, SNORD32A, CYP26B1, CASD1, ANKRD10, HEATR5A, NHLH1, ARHGEF37, CYP2U1, MCM10, DDX51, GJC3, CCDC68, MAGEB3, NPPC, KCNG3, RNASEH1, ASPHD2, SREBF2, CCDC74A, CRMA, LINC00324, FOXN2, EFNA4, KRTAP5-5,
MED15, LPCAT2, FKBP10, FAH, H2AZ2, PDGFA, MS4A3, NIPA1, GRAMD2B, S100Z, SEC31B, MRPL58, C1orf122, NOXA1, GCC1, FDXR, MCCC1, OMA1, LENEP, EIF1B, AXDND1, DUSP12, CCNE2, RHBDF1, IFFO1,
ARHGAP4, RAD21L1, EMP3, DHFR2, KDM4D, ARMC5, SETBP1, POFUT2, MFAP1, SMARCD2, ACSM3, GRM6, POM121C, PALS1, NOB1, BRD1, C19orf47, ASH2L, RGS5, CIBAR1-DT, COQ3, MIR1253, P4HA2, KXD1, FIMP1,
TIMM29, AK4, PITPNB, NUDT3, RPL26L1, NCOA2, MIR3615, FBXO11, MOB3C, DLG1, JPT2, MIR1-1HG, MIR326, ATG5, CEP43, GAB2, CUX1, COL8A2, NCOA5, KCNQ4, CEPT1, CNPY2, SNX9, F2RL3, C18orf32,
BZW1, MIRLET7BHG, PTK6, NSMCE3, HEATR3, ANKK1, CASP7, DBX1, DGUOK, EIF2B4, NRSN2, DDX27, ELOVL2, B3GNT1, IRF2BP1, MAPRE3, EXOC4, ARL2, CHD8, LOC100288181, CEP44, AUH, LOC648691, ARHGEF16, DGCR2,
PTGIR, CFDP1, DNASE1, HCG11, RAMP2, SDCCAG8, NFKBIA, CAND2, OTUB2, PNKD, KAZN, OXCT1, ABHD14B, SIK1, PHRF1, BROX, VPS26C, MAPK12, COASY, GBF1, PSME2, LRCH4, EIF2D, GRK3, KMT2E,
CLTA, LRRC8B, PRR5-ARHGAP8, LCN12, HERC2P2, RTN4, FLVCR1, GYG1, CBX1, NFE2, GCNT2, LOC148696, PALM3, MLH3, KDM1B, SDC2, GSTM2, SLC37A1, EIF4G1, PRSS16, CAGE1, FBXO5, NOCT, DNAJB14, ARL3,
AGPAT4, SCAMP3, ABHD4, RSL24D1, SERGEF, SPSB1, IL17REL, GHRL, CTF1, KLHDC8B, RBFA, H1-2, NOVA1, GTF2H5, PCSK5, OR8G2P, NLRX1, MAP3K6, MAP2K1, CROCC, EP400, PNPO, DNA2, FGL2, SEC11A,
CUEDC2, FOXO1, LAMA5, SLC30A10, SPATA2, PRPS2, PAIP2, CNIH3, NOM1, GCH1, SEC23B, SRMS, CHCHD1, CCDC57, AHCTF1, HERC1, ALDH18A1, MAST2, CAMK4, SSBP2, ATRAID, ABL2, CGRRF1, NCOA4, SFPQ,
IDE, LOC729609, ARCN1, MFSD11, APBB2, DDB2, SLF1, B4GALT3, PCIF1, BANF1, MYCBP2, MLLT10, GAMT, APPBP2, CDK5RAP3, NSUN3, MED8, ITM2A, CHRNA7, MMAA, BRD4, MRPL36, H2AJ, NARS1, C1QC,
NEURL2, NCSTN, LOC100294362, OGG1, MRFAP1L1, NTSR2, RAB11B, MSMO1, GBGT1, LOC441601, PTENP1, SMPD2, MYDGF, RNF144A, MAFK, FZR1, LINC00485, ING1, MIR650, NEK11, CMC4, DENND4B, DENND1A, PHF7, RAD51C,
NHSL1-AS1, RAB39A, COMT, GNL2, NR1H3, DIDO1, MT1X, RNF7, LPP, AEBP2, BNIP3L, GPR20, AHI1-DT, GADD45G, MDK, C2CD2, EGR1, SIRT1, ABCD4, EXOC6B, LOC100506474, LGALS3BP, NACA, GALNT11, ARHGEF7,
SS18L2, LETM1, LOC100507634, SNAPC3, B3GALNT2, PPIL2, NFYC, LMBR1L, FRMD6-AS1, SANBR, LTBP4, DCTN4, CIMAP1D, CARHSP1, METTL26, INSIG1, RAB22A, LAMC2, ANKRD63, HACE1, EEF1E1, PLEKHO2, CST6, SLC25A4, RPL14,
SCARNA17, CZIB, PRUNE1, SPRYD7, HTATIP2, NSG2, NOTCH2NLA, LMNTD2, MTPAP, MC5R, NFKBIZ, PIGK, CTH, COX7A2L, AMDHD2, IFITM2, SAMD5, LOC148413, ARK2N, GABPB2, PLSCR3, GID8, SNORD48, H2BC9, RPL13A,
ACE, FGF1, FADD, PCNA, GTF2F2, KRT18, C4orf33, CASKIN1, DDHD2, HNRNPA1P10, RDH11, RPA2, PCYT1A, DNASE1L3, RSRP1, SETD7, XTBD1, DCLK2, RPS6KL1, A4GALT, PFDN2, DTX4, PASK, MAPK4, CEP85,
LCA5, RASL11A, CIB1, ANAPC1, CALU, NABP1, SMIM9, SERF2-C15ORF63, DDX24, ANK3, HDHD3, OSTF1, CAPZA1, ACADSB, CRYM, MIR21, TRIR, MIR4757, RPS19, EMC6, MIS18A, CD300A, CD72, SCGN, RRM2,
WASHC2A, PITPNM3, ST3GAL5, GSK3A, BBS2, LOC100272217, ACVR1B, SNORA14A, CCDC93, PEAK3, MME, EFCAB13, PTHLH, CCND1, FGFR3, MMP17, SEMA4D, COLGALT1, DHDDS, CHAF1A, CSPG4, MRAP2, BBS7, ALDH2, PDS5A,
HYAL2, FAM171A2, DDX60, MEAF6, PAQR7, CCDC8, CNN3, IGFBP5, SNORD38A, LOC100129361, MINDY4, ERN1, LANCL2, BZW2, POU2F2, RABAC1, ERCC6L2, ST14, INO80D, PSMA3, CCNC, FAM181B, AFAP1L2, NXPH1, NCOR2,
CASTOR1, LPXN, PDK1, CBX5, AEN, DPM1, EPC1, CABP1, SLC25A10, FAM149B1, MIR146B, RBM12B-AS1, IL10RA, NXPE3, SLC29A3, EIF3H, PRRT4, FAM86DP, PPFIA3, MOCS1, NR4A1, LINC02210, SREK1IP1, BEND5, LETM2,
GINS2, AXL, FIGLA, GRM1, RAB8A, BTBD18, GDAP1L1, DNAJC21, COX8A, SNORA26, LINC00235, EGF, ARG2, MIR4710, SLC66A3, PLPPR3, RUFY1, RELN, ABCA11P, RRAGD, CYP46A1, LOC100287036, BOK, ST6GALNAC1, MAP3K15,
MMS22L, NPLOC4, DKFZP434J0226, FBXL9P, CNOT2, FUCA2, EID2, MIR1181, SOCS5, CAD, TAFA3, ENO3, NFE2L2, GBE1, METTL1, SSBP3, APOC1, PROX1, CEP68, ANKRD13A, HDAC11, GNPNAT1, PLEKHA8, HEPH, CEP19,
SET, AMZ2, PEX2, SDE2, EFCAB7, RTN4R, MLKL, FLYWCH2, MAPKAPK2, SLC6A8, FPGT-TNNI3K, MIR92A1, IL11, NUDT16L2P, RMND5B, MICOS10-NBL1, RPL17, CFAP210, CMTM8, SC5D, RNF41, GPD1L, NDUFAF5, KLK10, CFLAR,
MIR200B, MIR1470, IFIT5, IRF3, ENTPD2, KIF21A, LHX6, ENOX2, GMIP, EFCAB11, APOC4-APOC2, POLR1G, SEPT5-GP1BB, PHLPP2, HIVEP2, RTBDN, CNOT11, ACOT13, CNTNAP1, SMAD4, MIR195, LINC01963, CCT2, RBM34, GLIPR1L2,
CAPNS1, PPP1R3F, EIF3K, NPBWR2, POP1, RAB4B-EGLN2, CEACAM5, MISP, BCL7C, GOT1, CCDC121, ESRRA, PCYOX1, NUAK2, DUS1L, FXYD7, RASGRP4, MANEAL, AMOTL1, OAZ2, OXNAD1, RIF1, RXRA, HMGA1, NIT2,
CHDH, ECE2, MRPL27, SH2D4B, GPATCH2L, CCS, FAM135A, CD81, PJA1, CEMIP, LTBP3, HNMT, SLC39A7, NUFIP1, AAK1, LOC100507557, COLGALT2, MT1DP, PNN, SLC2A8, CASC2, C1QTNF8, CDKN2AIP, SMPD3, SPIRE2,
PKDREJ, ALDH3A2, LITAF, FERMT3, NPAS1, RBL1, CD47, H2AC11, MRPL13, FNBP1, H4C14, SLC30A9, CYSTM1, PYROXD1, KIFC3, SLC26A1, FAM76B, LOC440434, CD74, SLC35C1, ARHGAP39, CRKL, MIR3196, LRRC75A, MIR4664,
AMFR, LOC100507194, ACOT7, SCN4B, SNAPC1, EIF4E1B, CENPB, COLEC11, CPXM1, SLU7, IGF2R, RPL22, SGO2, CTCF, RAB11FIP1, NOMO2, AAMDC, LOC100507053, IGFBP6, NUP50, MIR4449, POMP, OXSR1, HTRA4, SESN1,
RAB43, RAD50, SLC9B1, JADE3, CLUH, NRM, DHX32, ATMIN, NIT1, CD46, RAB11FIP5, MSANTD3, LOC285847, DDHD1, IGFBP4, DPCD, ENTPD3-AS1, RPS6KA3, LOC652276, FGFR4, POLB, GRID1, BIN3, CYSLTR1, HDAC9,
ECSIT, MTHFD1, ACTR1B, PARP2, RBCK1, ERLEC1, GFPT2, H2BP2, CTIF, RNF152, BRIP1, FNTA, ETNK2, MIR139, BIRC3, S1PR3, IFT122, MIMS2, GLB1L3, MOCS2, NR2F6, SHPRH, KIF13A, LRG1, SLC10A7,
SIAH1, ABCC5, CMPK1, EDARADD, GMEB2, NDFIP2, HTT-AS, ADCY9, SLC67A2, LUC7L, QRICH1, ELAVL1, C7orf25, RFX3, FLNA, KIF14, PURG, MRPS9, CTR9, MIR3191, GPS1, MBD5, LOC642852, RUMY4, SCNN1G,
ORC4, HEXA-AS1, DBNDD2, FRMD4B, KDM3A, KHDRBS1, MAP3K3, KCNMB4, LOC100507462, BLOC1S1, PAIP1, SLC35H1, MTCL2, MCMBP, MGAT4A, MIR3155A, RPL18A, SGK3, COPE, SCARNA13, SNRK, NUDT2, SSMEM1, RABL6, GGNBP2,
KAAG1, CAVIN3, SNAR-A6, EIF2AK1, CWF19L1, RAC1, SH3KBP1, RHOC, C1GALT1C1, PRRC2B, KCNK5, ACYP2, NFE2L1, SLC49A3, CHST10, FBXO4, PSRC1, ACTA2, MIR181C, MYLK, LOC100129917, BCL2L13, DEDD2, RPSA, MIR1306,
ASNSD1, CHAC1, EEF1DP3, DAND5, DYNLT1, ATXN7L2, INAFM1, GATA5, MRPL46, CNOT4, KIF18A, SPRY2, PSPC1, LOC729911, MIR4692, C3orf36, DRAXIN, FASTKD1, CAPN7, NFATC2, FASTKD3, SLC35B3, DOCK5, NANP, FLT1,
LOC400655, KLF14, PAFAH1B1, MIR4767, MON2, KLHDC2, HSPA14, SPAG7, FOXRED1, SNORD59A, PIK3IP1, DMBX1, MAD2L1BP, CYB561D2, ANKRD42, METTL17, ARPC1A, SELENBP1, PDIK1L, FAM167A, NAV1, PPCS, ABR, LRRK1, SMS,
LONRF1, RAB26, PRSS50, PP12613, H2BC12, DUSP7, ARL15, SNRNP25, LCN15, RIC8A, KIF18B, SSB, FAM234B, NDUFA5, ITGA8, DDR2, CDADC1, RPGRIP1L, CFAP45, KATNB1, PSMD10, MESD, SLC25A29, MIR3652, MTUS1,
L1CAM, R3HDM4, PLEK2, PUM2, FKRP, EIF3A, RPL34, ADAM9, SMPD4, EIF1AD, PON3, REV3L, ETHE1, BAZ1A, C1orf53, LINC00471, PTGR1, SMURF1, KIAA0319L, PLAU, CLIP1, CES3, GYS1, PODXL2, FLT4,
GMPPB, SLC35F2, GOLGA8B, EZH2, BOD1, CASTOR2, CNTROB, LOC100131347, SPRED1, MIR4781, GALNT7, LOC100130451, DTD2, GBX1, MIR1-1, PGGT1B, HLF, CLSTN3, COG1, ROBO2, DBP, LYPLA2, MXD3, IER2, IRAG1-AS1,
CAMTA1, HNRNPA2B1, BST2, LOC642236, BORCS7-ASMT, MRPS11, ADISSP, PRDM10, SSBP4, LSM1, HMGN1, GRAMD1C, SCD5, MOV10, COA1, AZIN2, CDKN2D, MGC16275, PHB1, SPAG4, CDKL1, EIF4E2, POC1A, PSMA7, RFWD3,
CD99P1, MKRN3, CASC3, PLEKHA3, BHLHE40, HDLBP, SLC27A1, FOXJ1, GABARAPL1, DEF6, NPHP1, ABCA7, PPP2CB, SLC19A2, SSR1, MAP3K2, QTRT2, NTN1, LOC151174, PRKX, MIR4687, SLC25A11, PPP4C, CARNMT1, CDK7,
S1PR1, CYP4F2, RASAL2, MYL12B, GRPR, DDX42, MIF, PABIR2, ADGRF3, PGD, SCML1, SEC61A2, CYREN, SPTAN1, PITX3, EDF1, HSPA9, PDCL, ADAM23, PTPDC1, NUBP1, ENTREP3, HASPIN, PEX26, NDFIP1,
PHLDA3, LINC02913, LRRC57, PKD2, PPP2R1B, RNASE7, ICAM5, RBM33, SLC40A1, CCDC178, BCL2L14, DDX3X, CCDC87, MRM1, GOLGA7B, RNF216P1, SLC39A4, SNED1, BACE1, NSDHL, C3orf38, NCBP2, POLRMT, MRPS22, INTS6L,
BBLN, CCDC137, ADPRS, MGAT5, NIFK, DUSP6, PELI2, PPP2R2C, CITED1, JRK, EAF2, AAAS, POLQ, OSCP1, MTREX, ACY3, RPAP1, RANBP3, MRM3, SFT2D2, PEAK1, MIR18A, GORAB, GPRC5B, KEAP1,
POU4F2, CLCN7, GARIN5A, NEIL2, RUNX2, KIF19, NATD1, GCSAML, CSRNP2, RUNDC1, OSGIN2, RAI1, SENP3-EIF4A1, B4GALNT4, FAM3A, BCKDK, COG7, IRAK2, AJUBA, MAPRE2, CCDC126, CNPY1, ANGEL1, KCNJ12, SPTBN5,
MKI67, ATP8B3, SNORA3A, NANS, PGBD4, DCTPP1, PCYT2, LYSMD3, SLIRP-OT1, LOC284080, CDCP1, KLHDC4, GPR160, MPV17L2, FGFBP3, C11orf24, SLC31A1, HDAC10, HES7, HSD3B7, APOA1, CIZ1, SNORD33, PLXNB3, MKNK1,
PRRG4, RPLP2, PRMT7, ECPAS, POLR1C, EEFSEC, SMAGP, BACC1, RBM47, GFRA2, CYTH3, BTD, FABP5, SEMA4B, PIP5KL1, ARHGEF40, ADCK5, ADRB2, CWC22, CDCA8, DDX54, BMF, ANKRD27, CTNNAL1, LOC154449,
EPOR, CCDC136, MIR1286, ABO, SPATA25, S1PR2, HECTD4, FABP6, BCL11A, GLP1R, ENPP3, CUL9, CNBD2, ASTE1, GFI1, PCGF3, ATG16L1, CFAP20, PRDX3, FDXACB1, GAK, SLC26A11, ARFGEF1, MIA2, SNORA57,
MIR3188, SLC25A21, KLHL9, RFT1, H2AC16, ALG9, CNBP, RGS9, CCDC34, ARMC6, POT1, NDUFS3, MCTP1, PTPA, PIGQ, CHMP4B, S100A10, SLC39A11, SERBP1, CAMK1, CDK11B, H2AC1, RIOK2, IFT22, BPI,
FZD7, APOBEC3G, HJURP, JMJD7-PLA2G4B, RASGEF1C, ACSL6, MRGPRG-AS1, P2RY10, CACTIN-AS1, SLC30A4, DDAH2, CEP192, LOC151484, SSC5D, ARB2A, HBS1L, SERINC2, ANP32E, HMCES, LINC02897, PIM1, CD14, PSMC6, POLR1E, ANGPTL5,
C2orf72, CDC20, PSD2, FOXA3, MPP2, MAN1B1, ALPK1, OLA1, SNORD36B, PUM1, PHACTR4, PRKN, FBLIM1, BPNT2, MYCBP, C1orf56, KDM5B, CDK5R1, POLE2, PLAGL1, SH3BGRL, FGD3, OTUD3, EIF5A, IRS2,
NCKAP5L, AVPI1, PIGP, FXYD2, PCOLCE2, SAMD1, RNF115, SMIM29, NQO1, ATXN1L, DEDD, REX1BD, MCTS1, GTF2F1, FANCI, OXR1, PHKB, CABLES2, SNORD46, IFRD1, HP1BP3, SNORA9, INO80B, MIR4536-1, GNPDA1,
JAG1, HMGB2, SLC25A15, SH2B2, AMIGO2, SLC37A3, NUP155, APOBR, PITHD1, TENT4B, EEPD1, POFUT3, DOCK11, KLC3, CPSF1, AP5S1, RANGAP1, PPP1R13B, RMI2, NPTN, CCSAP, PDS5B, MIGA2, PPM1F, PLXNB2,
KLHL27, ATXN7L1, MICALL2, SAR1A, HMGCS1, REEP4, MRPS17, BAG1, LOC100507250, EHBP1, ACTN1, DLG4, IL6R, CREB3L2, PCK2, HDAC1, LYN, HDDC2, CMTM4, RPS6KA1, FAF1, HDIP1, LEPROTL1, RPLP1, OGDHL,
HAUS7, ARSK, INSYN1, GPR85, CLTB, NCOA7, ETV5, ARHGEF3, CFAP68, EIF4B, PHKG2, CTCFL, MYH9, RNF187, NFKB2, SLC2A11, RASSF1, MYCNOS, COPS8, DGKA, GGACT, ADPGK, ARFGEF3, FAIM, SLC5A5,
NUDT11, DYNC1I1, NIN, PRPF18, NAP1L5, C1D, RPL23, BANP, RNF13, F2R, KMT2C, COL27A1, MIR149, PLCL1, FAM171A1, CDCA5, EIF4E3, SNW1, GNA13, KIF26B, DSCR4, SEPTIN7P9, SARNP, HES5, MSL2,
ERGIC3, DCHS2, LRRC4B, HINT2, FLAD1, COMMD8, SLC39A13, ACTB, DNAJB11, CSTF2T, PILRB, JMJD7, CYB5R1, NBAS, CAPN2, FERMT2, HSD17B12, FLJ42351, IDUA, FAM86HP, INTS8, NFE2L3, EDRF1, GRK6, PHF12,
MELTF-AS1, PRR14, MIR92B, LOC100129518, POLD2, ANXA3, SNRPD2, LTN1, AHCYL1, NMRK1, RPS2P32, RASL11B, NFKBID, IARS1, ARHGAP33, SETD1B, SLC35A4, OR52A5, EYA1, DOCK2, ATP1B3, ATR, AGA, SMARCD3, NUCKS1,
NEU3, DDX12P, DPY19L2P3, ACVR2A, RAD52, PFDN4, C3orf18, LOC401052, ANKS1A, RNF138, DPYSL2, GEMIN2, FBXO2, ASAP1, RNMT, LARP4B, NAXD, ATP6V0A1, DDX60L, LOC100129931, SSRP1, SNHG7, MRPL23-AS1, NT5E, RCOR1,
DDX46, ELF4, PITPNM1, SNRPC, AKR1B15, DMAP1, SCARB1, CS, C1orf35, SNRPD3, SPPL2A, FGF22, PHYH, RAB3B, EMC1, SLC25A42, IKZF2, NELFCD, SPATA33, EMSY, PYCR3, SLC35E3, CARMIL3, GNG3, CFL1P1,
NCBP3, GPC1, ATP5F1A, LEPROT, PTPRT, VIRMA, LOC728175, ATP6V1C1, CATSPERG, HLA-A, AP1S1, CAPRIN1, RANBP10, NABP2, ZBED11, DNAJC8, PLCB3, AACS, PTPN9, PRSS36, PHLPP1, C6orf120, SLC4A7, CYB5B, SNAR-A8,
CDNF, BORCS8, GTF3C2, ACKR1, PROSER1, HEXIM1, RAB12, EVC, NBEAL1, ERBB3, CDHR1, LORICRIN, PLCD1, NIPSNAP3B, SENP3, H1-10, SLC43A3, SHD, ABCA17P, PCSK4, ERI1, DCAF10, SNORD12C, DCLRE1B, SETD3,
AGPAT5, GRIN1, GNG8, DUSP5, NOTCH2, ZFTRAF1, SMIM19, GABBR2, GRIK3, DESI2, CPLANE2, NOL7, NOP14-AS1, MELTF, SOCS1, RHD, OTUD4, BIRC7, MANEA, FBXO30, C19orf53, DNTTIP2, PSMB7, NFAM1, KIAA2013,
BCLAF1, CILP2, RPA1, DDX11L2, CETN2, GINS1, MAP4K3, SEMA3G, PVR, AMHR2, FAM120C, S100P, DGKZ, GGA2, COL6A4P1, REPS2, HOMEZ, DDX10, NSG1, MSANTD2, BANK1, MAGOH, ATP11A, PRPSAP1, SIGMAR1,
E2F6, MAGEF1, E2F3, ARHGAP31, FBXO36, LOC285626, FBXO8, KATNAL1, NMNAT1, GOLGA7, ING5, MCRIP1, HDGFL2, NDUFA3, NEUROG3, MRPL20, MT2A, SCG2, CBL, SLC35D2, ATG9A, ATP2B1, KCNQ1DN, EXOSC10, ARHGEF6,
RBM25, AP4E1, LRRN4, ACTR1A, BET1L, APP, WASHC2C, NUDC, PON2, FBXL16, NDUFV3, HOXB6, ITPR2, SAMM50, RFLNB, KLRG2, BRAT1, ITGA2, LDHC, RBM22, KANSL1L, PERP, MAGOHB, CTDSPL, MACROH2A1,
PERM1, RAB30, SBNO1, PPA2, SCG3, OR51B5, PLD5, LOC100505795, PIP5K1C, DIS3, GUCY2EP, COMP, SAMSN1, MBD4, MIR19B1, GK, PRKD2, SMOX, MAP4K4, NOC2L, MRPL50, PNPLA6, SARM1, DSG2, OPA1,
SIPA1, PDIA6, METTL23, ARSA, KIF1C, PPP2CA, SPINT1, IL4R, KBTBD3, MARCHF8, PAQR5, SEC61B, IER3IP1, PWWP2A, C1orf198, PSMD7, SNIP1, GSTM3, PFDN1, MCM3AP-AS1, HRK, PARP4, FMNL1, MIR17, MBLAC1,
FMC1, LOC100133091, CD82, MTERF3, LONP2, ARHGAP35, NUCB2, NAMPT, CRYBB1, JOSD2, OIP5-AS1, CREB1, HSPA4, SH2D3A, RNF150, ERGIC1, SLC2A6, GRHPR, DEPP1, RIMBP3, SLC1A5, EMC2, BCL2L2, C5orf63, CRYAB,
CLUL1, SOX21, NDUFA7, FOXK1, AKNA, NNT, KRIT1, SEMA3F, DENR, EGR2, IFT57, PSMA6, MIR138-1, GPR17, ABAT, LRRC41, DIAPH3, C1orf220, KCNC3, MICU3, PAXBP1, CLCC1, CLSTN1, MIR3189, SLC25A27,
MRS2, ACYP1, MED19, SDC3, C10orf95, CEP170B, RHEB, IDI1, MMP28, PAK1, DUSP22, ACOT9, CDC42BPG, NMI, NHLRC3, ACTN3, HACL2, CTDSP2, RAB31, MORN4, COX19, OSR1, PRKCI, CDC23, LOC100288974,
AHSA1, ATP6V1H, EXD2, AGAP3, IFT80, ASS1, PHAF1, RNF224, PTPRCAP, APLP2, ARL5A, RNF207, LYL1, SNAI3, SEC11C, RINT1, NDUFAF2, CYFIP2, ARFIP1, SLC2A4RG, GEN1, INTS3, SIGLEC6, SLC39A1, RNF44,
COA6, HIP1R, ACADS, SGK2, SETD4, DCTN3, ARL14EP, GBA1LP, SNORD12B, MAIP1, ABI2, ZBED8L, SFMBT2, TESMIN, H2BC6, SESN3, SETDB2, KNSTRN, MKKS, LOC644145, ADSS2, GARS1, ACY1, LTA4H, NMU,
PARD6G, PRDX1, H1-4, GPRIN1, ETFA, ALKBH8, MFSD2A, INTS7, LZTS3, HPS5, CHCHD2, DUSP2, P4HB, CCDC149, NEMF, CADM1, CCDC7, CRY2, GPR183, AIPL1, FCSK, EFHC2, PLA2G12A, MIR1976, ERGIC2,
STMP1, ADM, INKA2, LOC284648, SLC43A2, C18orf54, SMG7, FEM1A, KLF15, MRPL11, FAM161B, PLEC, ABHD13, SHC4, ACSF3, PKIA, RELA, C19orf48P, CD274, KRT19, KLC4, LOC100128164, PSMD9, MAD2L1, HOXA10,
LIN52, INSM2, EFHC1, INPP5B, LINC00240, KBTBD11, SH3GLB2, PPP1R21, PRAC2, DHRS4-AS1, KIF27, GSPT2, SPPL3, PEX1, SNORD105, KNOP1, MIR1293, CDC42BPB, POLR2B, GPD2, MEF2D, CEP170, SLC6A5, AFG2B, CEP152,
FGFRL1, INTU, DHDH, HEXIM2, FMNL2, EXPH5, HPS6, CCAR2, SLC48A1, PRR18, AMZ2P1, BATF3, COQ2, CNPY3, BCL7A, JAK1, NSMAF, SCAMP5, MCM8, NCAPH2, SDSL, IPO8, MYO15B, MXRA7, OR4D5,
C1orf216, ILRUN, CEBPE, ENOSF1, ATXN1, SECISBP2L, EIF2B1, SLC60A1, MRPL39, NYNRIN, NCOA1, PLA2G6, MIR449A, KLHL25, PDSS1, CNOT8, IRF1, KLHL26, SERPINF1, IFNAR1, SIAE, PCBP1-AS1, CBFB, AIRE, ADGRB3,
MSX2P1, MRPS5, RTF2, PRAG1, CD80, ALG12, HIPK3, RNF103, GPAA1, OLMALINC, CWC15, ACAD9, MRPL34, FBXO27, DEPDC4, CCNK, GEMIN6, BCAM, HSF2BP, SNX29, RARG, MAN2A2, HYI, ITGB8, ADAM22,
GSR, MSH5, PHOSPHO1, RASGRP2, P2RX5-TAX1BP3, S100A11, MID2, PGS1, LARP1B, CD200, SLAIN2, HSP90B1, S100A2, H2AC25, CCDC88A, PDGFRB, CREBRF, BDP1, BBS10, RSU1, H4C3, PLEKHM1P1, DDX25, SDHA, PCDHGB1,
PRICKLE1, SDHAP3, PTEN, CPSF3, RWDD2A, PTGER4, LARGE2, SP2, NDRG2, SLC12A6, DRAM1, AVL9, RNF130, CARD8-AS1, TENT5A, NUP43, HINT1, CCL1, MAPK7, NUP35, PHF19, ELAVL3, NSL1, ARIH2, COQ8B,
CHPT1, DNAJC14, RANBP9, AP3S2, MLLT6, CCDC18, NKAIN1, HMGCL, EXOC5, AASDHPPT, BSG, CERCAM, HACD1, PTCH2, RBP2, EWSR1, KDM6B, GPAM, CARD9, H2AC12, CSGALNACT1, NEFH, BYSL, DUSP9, ABHD11,
SNORA7A, AMIGO1, FAM13B, MTFMT, PTX3, SOCS3, PFKFB3, ANAPC10, HDAC2, MYLIP, MADCAM1, ATP1A1-AS1, RCAN3AS, FCF1, HEG1, PLK2, POM121, APOO, NUPR1, PORCN, LMBRD2, RAD54B, SAAL1, PHLDA1, SIPA1L1,
GID4, LOC283335, FBXO15, SRBD1, C9orf43, MSTO2P, SMIM3, RBBP7, NICN1, POLR3K, MED7, CRYZ, MIR203A, RCN2, SRRT, ERP29, ALDH4A1, RBM3, ETS2, PLOD1, NUBP2, DACT3, DNAJC10, ERO1A, RAB35,
PDXDC2P-NPIPB14P, NUDT21, FILIP1, SAMD13, PLEKHH1, PRKAG2, SHMT2, SPNS2, SPC25, FRMPD1, PLD1, RIPOR1, SEC62, NOXO1, PLP2, PPP3CC, SFT2D3, IFTAP, PES1, BPHL, SELL, INHBE, SNORA21, MYOG, MEX3B,
RNF103-CHMP3, CTSA, SDF2L1, MIR1226, ACAT2, MUCL3, LOC643201, CDKN2A, NUP37, RBM41, SERPINB6, LZTS2, BRMS1L, ITGB5, SCN1B, ARL4A, MYO7A, CALCOCO2, ITGB3, RPS16, PGRMC1, SENP6, CXorf65, SPCS3, HAT1,
CHRAC1, STUM, CAPZA2, SERPINH1, REV1, ATRX, SLC35F6, RIDA, SNX25, SCFD2, DGAT2, CARS2, FAM24A, LSM5, LRP8, GNB1, ITLN2, ACSL1, KCTD18, SNHG4, CDKL3, HACD2, GDF3, FZD2, ADAP1,
NPPA-AS1, HNRNPA1L2, PTP4A1, NOP9, LAMTOR5, GRPEL1, DTX2, PPCDC, CALHM5, RPS28, ATP2B4, DBF4B, SNHG20, DEFB133, DNM2, CRACR2B, LRP12, CENPP, EPHX2, SERINC5, FAM156A, CDC42EP4, PPARD, OTOP2, INMT-MINDY4,
DLST, RAB8B, RPL12, MAGEB2, RNF217-AS1, CYRIB, ANKRD16, MIR4633, MCM4, PAOX, SQLE, C1orf54, LASP1, ISCA1, NDUFS6, LAMP3, MIR1260B, PCF11, SEPTIN2, CEP72, MIR3928, ESPNL, CARF, ANKRD13C-DT, MAGEH1,
DUSP21, LTAP1, FKBP3, ELN, C1R, ICE2, KIAA0825, DOCK8-AS1, ABHD5, LINC01465, OR6K2, MIR1539, PFKM, HSPA8, PPFIA1, H3C6, ABTB1, MEGF8, KEL, PTGES3, PTPN4, LAMB2, NFATC2IP, JMJD4, ENGASE,
LOC100129534, PPM1H, PRKCQ, IRF2BP2, PIANP, MRTFA, KHDC1L, FBXL8, PPP1R7, GRM2, CXXC5, MYOM3, INPPL1, ACBD6, OAZ3, EIF5A2, FAM20C, DENND4C, HDHD2, GOPC, SPOPL, MYO18B, PPP4R1, CA11, MIR3663,
LMLN, DARS1, LTBR, APLNR, KRT15, PDCD4, FRG1BP, PDXK, CYP2J2, MZT2A, SLC38A2, NOP14, LOC653653, M6PR, ISCA2, CCDC12, PPM1D, PPM1L, BTAF1, PXT1, NKD1, AGRN, NDUFS8, AP4B1, MIR4466,
BBS5, RMP64, MRPS6, PIP4K2B, FRAT1, EXOC1, PDSS2, ABHD17B, SLC9A3-OT1, LOC145783, FZD1, DENND11, ARMC7, SLC35G6, SLC1A4, IMP3, NUTF2, EPM2A, SH3YL1, MRPL2, ARID4A, RRP7A, NUP98, CRTAP, CHST13,
PURB, SIRAL1, FHIP2B, BTBD17, CELF3, CNNM4, LRRC73, PPP1R13L, RPL36, MIR550A1, NUMBL, SHQ1, GTF2IRD1, CHPF, KCTD7, CTDSP1, PITRM1, IQSEC3, APIP, NBR1, GALNT4, ELOVL6, COPS9, SLC45A4, POU3F1,
SERTAD2, CDS2, RAB40C, HSPB1, MIR4434, SGTB, HOOK3, FBXO31, FMR1, NUF2, GTF2H2C_2, CIB2, SMCR8, SERTAD1, CSTF2, PTPN13, SHISA5, RUVBL2, PAICS, ANP32B, TMT1A, CLHC1, SNX17, FOXO4, CLCN3,
NUCLEOLIN, ELP2, DLD, MANBAL, CXXC4, MECOM, ALG6, BICD1, COXFA4, GTF3C6, CFAP299, RPS15, MIR7-3, TASOR, IQCK, PCGF2, KCNJ1, SRP9, SETD2, MIR223, MMP25, CABP2, PRKAR1A, ANKRA2, PDCD10,
PUS3, CBR1, KIF9, CENPT, RIMS1, CDC25C, CATIP, RPE, SF3B2, CHURC1-FNTB, IMPDH2, CD164, LCA5L, PSIP1, PDLIM2, POLK, GINM1, SNAPC4, SEH1L, NUDT4B, SP140, SLC38A5, IP6K3, SS18, DSCC1,
BCRP2, FNDC3B, C15orf40, GON4L, REL, ELOVL7, PAQR8, CTBP1-DT, LOC100289495, C10orf88, DNAJB1, KLF7, COQ5, FBXO45, LY6E-DT, MFSD12, EPB42, CAB39L, NAXE, RBM23, ROCK1, FBLN2, PTPRVP, LRRFIP2, ASPH,
PREX1, ELMOD3, GGCX, N4BP2, PKN2, AIP, GOLGA4, MIB2, RNF213, MTHFD1L, GPR146, LCOR, COMMD3, PPP1R35, AZI2, RPL21P28, SF3B4, INTS2, EHD1, EPO, POMK, RACGAP1, OTUB1, MTARC2, NKX2-1,
FAM120AOS, RAB29, BAG3, LRRC26, MIR718, ADORA1, HCN2, SLC7A6OS, AQP11, SMARCE1, MMS19, MICALL1, LUC7L2, DVL1, SLC2A10, PLD4, CDK12, BAALC, SART3, METTL25, CLDND2, FGFR1OP2, GALNT18, CFP, CDC14B,
SIMC1, DMAC2, EIF2B3, RAD51AP2, PARD6A, PRTFDC1, MIR3143, TOP6BL, SLAMF9, MIR4312, EOGT, MTNAP1, SCYL1, RLF, RSPH14, PSMB6, RPS25, MLH1, ABCE1, MIR3960, CPLX1, PIGX, RUSC1, PDCD2, SLC31A2,
SMYD2, RPL27A, PPID, SEMA6C, RPL30, CRIM1, OSBPL10, CDCA7, BLMH, MLYCD, SH3TC2, CBS, EGFEM1P, FNIP2, DIS3L, RAD17, SLC7A5P2, DNAJC25-GNG10, ANKRD45, SRGAP2B, MMAB, APBA3, FGF21, HERPUD2, BOP1,
MIR26A1, MISO1, SDHB, LURAP1, PCGF6, CAMLG, DOCK3, BABAM2, LYPD3, ANKRD34A, PDZD8, SLC66A2, PHF14, FGD6, LOC646762, ATP2A3, SLC18A2, RRP1B, CDC42SE1, ANKS1B, RAB3IP, RNF169, FLI1, CRACR2A, MIR4453,
FBXO7, DISP2, SEPTIN11, LOC643542, FDX1, NEU1, CCN1, ANKRD39, PRDM11, CSNK1G3, C1orf159, PAIP2B, IFNGR2, SLC22A23, HDAC7, NDUFAF6, RELL2, IL1RAP, KCND2, AXIN2, PSMB1, ECT2L, CSF3, ENDOV, GOLT1B,
IRF2BPL, LMO1, MOSPD1, POGZ, ARHGAP11A, MAPK6, HPS3, LOC389906, CPEB2, OR51T1, RPL18, RUSC1-AS1, KCNG1, BORCS8-MEF2B, DNALI1, PLEKHN1, SLIRP, MASTL, MFAP3L, BRD9, LIX1L, DHRS11, RIN3, RPS3, FAM76A,
BRCC3, SMC5, PRMT5, CT55, BAZ2A, FAM24B-CUZD1, BCL10, FNBP1L, DPF1, RPRD2, FA2H, LOC339874, CHGA, CCDC169, LIG3, MIR770, ASF1A, APEX2, HFE, PHF13, ENTPD7, PLAG1, GGCT, ANKHD1, RPL13AP17
